Organism: Rattus norvegicus
Source: Rat Genome Database disease ontology annotations
Evidence codes: ISO sequence orthology

Genes annotated directly (1):
- Sting1 (stimulator of interferon response cGAMP interactor 1): severity, ISO PMID:31141689

Disease: Silicotuberculosis
Pulmonary or extrapulmonary infection caused by MYCOBACTERIUM TUBERCULOSIS or nontuberculous mycobacteria in a patient with silicosis.
Identifier: DOID:9002087
Synonyms: silicotuberculoses
Parent terms: is a silicosis; is a pulmonary tuberculosis
